# Highly expressed in iPSC bone marrow

Organism: Mus musculus
Source: miEAA, Cellular miRNAome Highly expressed mature

microRNAs (13):
- mmu-miR-10a-5p
- mmu-miR-148a-3p
- mmu-miR-191-5p
- mmu-miR-21a-5p
- mmu-miR-22-3p
- mmu-miR-26a-5p
- mmu-miR-302a-3p
- mmu-miR-302a-5p
- mmu-miR-302b-3p
- mmu-miR-302d-3p
- mmu-miR-92a-3p
- mmu-miR-92b-3p
- mmu-miR-99b-5p
